microRNA set: positive regulation of myeloid dendritic cell activation (GO:0030887)
Species: Mus musculus
Database: miEAA, GO Annotations indirect mature

microRNAs (4):
mmu-miR-3473c, mmu-miR-1927, mmu-miR-3103-3p, mmu-miR-684
